Gene set: ms4a2
Species: Homo sapiens
Database: Harmonizome dataset GeneRIF Biological Term Annotations
Description: membrane-spanning 4-domains, subfamily A, member 2. The allergic response involves the binding of allergen to receptor-bound IgE followed by cell activation and the release of mediators responsible for the manifestations of allergy. The IgE-receptor, a tetramer composed of an alpha, beta, and 2 disulfide-linked gamma chains, is found on the surface of mast cells and basophils. This gene encodes the beta subunit of the high affinity IgE receptor which is a member of the membrane-spanning 4A gene family. Members of this nascent protein family are characterized by common structural features and similar intron/exon splice boundaries and display unique expression patterns among hematopoietic cells and nonlymphoid tissues. This family member is localized to 11q12, among a cluster of membrane-spanning 4A gene family members. Alternative splicing results in multiple transcript variants encoding distinct proteins. Additional transcript variants have been described but require experimental validation. [provided by RefSeq, Mar 2012] (NCBI Entrez Gene Database, 2206)
Set type: biological term
Association: gene-biological term associations from literature-supported statements describing functions of genes
Measurement: association by literature curation

Genes (4):
TLR4, IL4R, MS4A2, TLR9
